GO term: positive regulation of neutrophil degranulation
Species: Canis lupus familiaris
Database: Gene Ontology annotations
Description: Any process that activates or increases the frequency, rate or extent of neutrophil degranulation.
Identifier: GO:0043315
Synonyms: positive regulation of neutrophil granule exocytosis; up regulation of neutrophil degranulation; up-regulation of neutrophil degranulation; upregulation of neutrophil degranulation
Parent terms: is a positive regulation of myeloid leukocyte mediated immunity; is a positive regulation of leukocyte degranulation; is a regulation of neutrophil degranulation; is a positive regulation of immune response
Regulates: positively regulates neutrophil degranulation
Aspect: biological process
Evidence codes: IBA biological aspect of ancestor; IEA electronic annotation

Genes annotated directly (2):
- CD177 (CD177 molecule): involved in, IBA; IEA
- ITGAM (integrin subunit alpha M): involved in, IEA
